Organism: Caenorhabditis elegans
Source: Gene Ontology annotations
Aspect: biological process
Evidence codes: IBA biological aspect of ancestor; IEA electronic annotation

Genes annotated directly (4):
- E02H1.1 (putative dimethyladenosine transferase): involved in, IEA
- nath-10 (RNA cytidine acetyltransferase): involved in, IEA
- tfbm-1 (Dimethyladenosine transferase 1, mitochondrial): involved in, IEA
- Y45F3A.9: involved in, IBA

Further genes annotated to more specific terms (15):
C27F2.4, dkc-1, emg-1, F33A8.4, F45G2.9, F52C12.2, fib-1, garr-1, H06I04.3, K07E8.7, metl-5, nola-3, nsun-1, nsun-5, Y48A6B.3

GO term: rRNA modification
The covalent alteration of one or more nucleotides within an rRNA molecule to produce an rRNA molecule with a sequence that differs from that coded genetically.
Identifier: GO:0000154
Parent terms: is a rRNA processing; is a RNA modification
Child terms with annotated genes: rRNA pseudouridine synthesis (6); rRNA methylation (12); rRNA acetylation (1)
